Organism: Homo sapiens
Source: Human Phenotype Ontology gene annotations

Genes with this phenotype in their diseases (1):
- CFP (complement factor properdin): properdin deficiency, X-linked (OMIM:312060)

Phenotype: Dysfunctional alternative complement pathway
An abnormality of the functioning of any aspect of the alternative complement pathway.
Identifier: HP:0005423
Parent terms: is a Abnormality of the alternative complement pathway
